# CRZ1 (DNA-binding transcription factor CRZ1)

Organism: Saccharomyces cerevisiae
Source: TFLink, small- and large-scale evidence

Targets (919):
AAD3, AAH1, ABF2, ACC1, ACH1, ACO1, ADD37, ADH1, ADH2, ADH3, ADH7, ADI1, AEP1, AGA2, AGP1, AHP1, AIM17, AIM20, AIM26, AIM29, AIM34, AIM36, ALD2, ALD3, ALD4,
ALD5, ALD6, ALG8, ALR1, ALT1, AMD2, AMN1, AMS1, APM3, AQR1, ARA1, ARA2, ARC1, ARC15, ARD1, ARE2, ARI1, ARK1, ARO10, ARO3, ARO9, ARR3, ART10, ASE1, ASG7,
ASI2, ATF1, ATG19, ATG29, ATG31, ATG38, ATG40, ATG5, ATG8, ATP1, ATP14, ATP19, ATP20, ATP7, AUA1, AVO2, AVT5, BAG7, BAR1, BAS1, BAT2, BDF2, BDH1, BDH2, BFR2,
BNA2, BNA5, BOP3, BRE5, BRR1, BSD2, BTN2, BUD13, BUD20, BUD21, BUD22, BUD7, BUL1, BUR6, CAF120, CAF40, CAR1, CAT8, CBK1, CBT1, CCW12, CCW22, CDC28, CDC33, CDS1,
CEM1, CGR1, CHA1, CHO2, CHS1, CIS3, CIT1, CIT2, CKB2, CKS1, CLB1, CLB2, CLB3, CLB6, CLD1, CLN2, CMC1, CMC4, CMK2, CMR1, COA3, COG2, COS1, COS10, COS111,
COS2, COS3, COS5, COS6, COS7, COS8, COS9, COX10, COX15, COX17, COX7, CPA1, CPA2, CPR1, CPR6, CPR7, CPS1, CRH1, CRP1, CRZ1, CSC1, CSE2, CSG2, CSI2, CSR2,
CTF13, CTH1, CTK2, CTS1, CTS2, CTT1, CUP1-1, CUP1-2, CUP2, CUP9, CUS1, CWC21, CWP1, CWP2, CYC1, CYC7, CYR1, CYT1, DAD2, DAL3, DBF2, DBP3, DBP8, DBP9, DCS2,
DDR2, DDR48, DFG5, DFR1, DHR2, DIA1, DIC1, DIP2, DIP5, DLS1, DNL4, DOA1, DOT5, DOT6, DPH5, DRS2, DSE2, DSK2, DXO1, EBP2, ECM1, ECM13, ECM21, ECM23, ECM27,
ECM3, ECM33, ECM4, EDC2, EEB1, EFB1, EFM5, EGH1, ELO1, EMC4, EMP46, ENA1, ENA2, ENA5, ENB1, ENP1, ENT5, ENV9, ERG26, ERG3, ERG4, ERG9, ERO1, ERT1, ERV14,
ETT1, EUG1, EXG1, EXO5, FAA1, FAR1, FAS1, FBP1, FCF1, FCF2, FCY2, FCY22, FES1, FIT2, FLC1, FLC2, FLO11, FMC1, FMP16, FMP23, FMP25, FMP40, FMP45, FMP48, FMS1,
FRE1, FRE3, FRE4, FRK1, FRT2, FSH1, FUI1, FUR4, FUS1, GAC1, GAD1, GAL1, GAL10, GAL7, GAP1, GAT2, GAT3, GCD10, GCN4, GCR1, GCV2, GDH1, GEP3, GFD1, GIC2,
GID7, GID8, GIM5, GIP3, GIS1, GIS2, GLK1, GLN1, GLO1, GNP1, GPA2, GPD1, GPH1, GPI10, GPI18, GPM1, GPM2, GPP1, GPP2, GPX2, GRE3, GRX3, GRX6, GRX7, GSC2,
GSH1, GSH2, GSY1, GSY2, GTO3, GYL1, GYP7, HAA1, HAC1, HAL5, HAP4, HBT1, HEM13, HHF1, HHT1, HIS2, HIS3, HO, HOP2, HOR7, HSP104, HSP12, HSP150, HSP26, HSP42,
HTA2, HTB1, HTB2, HTZ1, HUA1, HUL5, HXK1, HXK2, HXT1, HXT11, HXT2, HXT3, HXT4, HXT5, HXT6, HXT7, ICL2, ICT1, ICY1, IDH1, IDH2, IES3, IGO1, IKS1, IMP2,
IMP2', INM2, INO1, IPT1, IRC10, IRC13, IRC16, IRC23, IRC7, ISC1, ISD11, ISF1, ISU1, ISU2, IXR1, IZH3, IZH4, JEN1, JLP1, KAR2, KES1, KHA1, KIN82, KNH1, KNS1,
KRE6, KTI12, KTR2, KTR5, LAC1, LAS21, LCB4, LCL1, LEA1, LEE1, LEU1, LEU2, LGE1, LHS1, LOC1, LRS4, LSB1, LSM1, LSM2, LSM3, LST8, LTV1, LYS20, MAD1, MAK16,
MAL12, MBF1, MCD1, MCK1, MCM1, MCM3, MDH1, MDH2, MDJ1, MDL2, MDM35, MDY2, MED1, MED11, MEP1, MEP2, MET14, MET17, MET2, MET6, MF(ALPHA)2, MFA1, MFA2, MFM1, MGA1,
MIC12, MIC27, MIG1, MIG2, MIT1, MNN2, MNN4, MNT4, MOT2, MPC2, MPC3, MPD1, MRD1, MRH1, MRP8, MRPL24, MRPL31, MRPL33, MRPL39, MRPL44, MRPL50, MRPL8, MRPS16, MRPS17, MRPS8,
MRS3, MSB2, MSP1, MST28, MTC7, MUD1, MUP1, MUS81, MYO3, NAB6, NAG1, NAM8, NAN1, NBP35, NCE103, NCP1, NDJ1, NDL1, NET1, NGL3, NHP10, NIS1, NOG1, NOG2, NOP16,
NOP4, NOP58, NOT5, NPR3, NPT1, NQM1, NRG1, NRG2, NRM1, NSA2, NSL1, OAR1, OCA5, OCH1, OPI10, OPI3, OPY1, ORM2, OSW2, OSW7, OXR1, PAA1, PAM1, PAN1, PAR32,
PAU3, PBI2, PCK1, PDA1, PDR10, PDR11, PDR15, PDR16, PDR5, PDS5, PEP12, PEP4, PEP8, PET117, PET122, PET191, PEX12, PEX27, PFD1, PFK27, PGA3, PGM1, PGM2, PHD1, PHM7,
PHO23, PHO3, PHO5, PHO8, PHO84, PHO89, PHO91, PHO92, PIC2, PIG1, PIG2, PIL1, PIR1, PIR3, PKC1, PLB1, PLB2, PLB3, PMA1, PMA2, PMC1, PMP3, PMR1, PMU1, PNC1,
PNO1, PNS1, PNT1, POP5, POT1, PPM1, PRB1, PRE5, PRE7, PRM4, PRM5, PRM6, PRM8, PRM9, PRP39, PSH1, PSP2, PST2, PTC3, PTC4, PTH2, PTK1, PTP2, PUB1, PUF6,
PUG1, PUN1, PUT1, PUT4, PWP1, PXR1, PYC1, PYK2, QCR8, QCR9, QDR2, RAD51, RAS1, RAX2, RCK2, RCL1, RCN1, RCN2, RCR1, RDI1, RDS1, REC8, REX3, RFC3, RGI1,
RGI2, RGS2, RHB1, RIB4, RIM15, RIM21, RIM8, RIO2, RIX7, RKI1, RLM1, RLP24, RMD1, RMI1, RNH203, RNR2, RNR3, RNR4, ROD1, ROG1, ROG3, ROK1, ROX1, ROY1, RPA14,
RPA34, RPB10, RPC53, RPF2, RPI1, RPL11A, RPL11B, RPL12A, RPL12B, RPL15A, RPL15B, RPL22B, RPL24A, RPL24B, RPL26A, RPL3, RPL31B, RPL33B, RPL34B, RPL36A, RPL36B, RPL38, RPL39, RPP1A, RPS0A,
RPS10A, RPS1A, RPS1B, RPS21A, RPS21B, RPS23A, RPS26A, RPS26B, RPS28A, RPS29B, RPS3, RPS30A, RPS30B, RPS31, RPS4A, RPS6B, RPS7B, RPT2, RRG1, RRG7, RRG8, RRP12, RRP14, RRP46, RRS1,
RSB1, RSF2, RSM10, RSM18, RTA1, RTC2, RTC3, RTS3, RUB1, RVS161, SAC1, SAC6, SAF1, SAM3, SAS10, SAS3, SAS5, SBP1, SCM4, SCP1, SCS3, SCT1, SCW10, SDC25, SEC10,
SEC23, SEC72, SED1, SEM1, SES1, SFG1, SFH5, SGA1, SGE1, SGO1, SGS1, SHE2, SHE4, SHR3, SIA1, SIM1, SIP18, SIS1, SIS2, SIT1, SIW14, SKI6, SKN1, SKO1, SKS1,
SLI1, SLM4, SLT2, SLZ1, SMB1, SMM1, SNA2, SNA4, SNC2, SNF11, SNO1, SNQ2, SNU114, SNZ1, SOD1, SOF1, SOK2, SOL3, SOL4, SOR2, SPG4, SPI1, SPO20, SPO22, SPO24,
SPO73, SPS100, SPT16, SRD1, SRL1, SRN2, SRP40, SRP68, SRY1, SSA1, SSF1, SSH1, SSL2, SSO1, SST2, STB2, STE12, STE13, STE2, STE6, STL1, SUC2, SUN4, SUR1, SUT2,
SWI1, SYM1, TCB1, TDA4, TDH1, TEC1, TFS1, THI4, TIF4631, TIM13, TIM22, TIM23, TIM8, TIP1, TIP20, TIP41, TIR2, TIS11, TMA10, TMA16, TMC1, TOD6, TOM5, TOS1, TOS2,
TOS4, TOS6, TPO2, TPO3, TPO5, TPS1, TPS2, TPS3, TRE2, TRF5, TRM11, TRM13, TRP3, TRR1, TRR2, TRS31, TSL1, TSR1, TWF1, TY1A-A, TY1A-DR4, TY1A-GR3, TY1A-LR4, TY1A-ML1, TY1A-ML2,
TY1A-MR1, TY1A-OR, TY1A-PL, TY1A-PR1, TY1A-PR3, TY1B-DR4, TY1B-GR3, TY1B-LR1, TY1B-ML1, TY1B-ML2, TY1B-MR1, TY1B-OR, TY1B-PL, TY1B-PR1, TY1B-PR3, TY2A-C, TY2A-DR1, TY2A-OR1, TY2A-OR2, TY2B-DR1, TY2B-OR1, TY3A-G, TY3B-G, TY4A-J, TYE7,
TYR1, TYW3, UBA1, UBC4, UBP5, UBP9, UGP1, UIP3, ULA1, ULP1, UPC2, URA1, URA10, URA2, URA3, URA4, URM1, USE1, USV1, UTP11, UTP15, UTP20, UTP22, UTP23, UTP8,
UTR5, VHR1, VHR2, VMA3, VPH2, VPS36, VPS4, VPS54, VPS60, VPS71, VPS74, WSC2, WSC4, WTM1, WWM1, XBP1, XRN1, YAP1801, YAP1802, YAP6, YDC1, YEH1, YET2, YFT2, YGP1,
YHB1, YHK8, YHP1, YIP3, YKU80, YPC1, YPK1, YPK2, YPS1, YPS3, YPT53, YSR3, YSY6, YTP1, YVC1, ZEO1, ZIP1, ZPS1, ZTA1
